Organism: Caenorhabditis elegans
Source: Alliance of Genome Resources curated wild-type expression

Genes expressed here (7):
- ceh-13 (Homeobox protein ceh-13): (Nematoda Life Stage, immunohistochemistry) PMID:9334268; (Nematoda Life Stage, immunohistochemistry) PMID:10068646
- pal-1 (Homeobox protein pal-1): (Nematoda Life Stage, immunohistochemistry) PMID:11133155
- hlh-2 (Helix-loop-helix protein hlh-2): (Nematoda Life Stage, immunohistochemistry) PMID:9187144
- pes-1 (Forkhead box protein pes-1): (Nematoda Life Stage, in situ reporter) PMID:8162851
- fkh-2 (Forkhead box protein fkh-2): (Nematoda Life Stage, in situ reporter) PMID:11044397
- hnd-1 (Hand transcription factor 1): (Nematoda Life Stage, in situ reporter) PMID:12756172
- hlh-1 (Myoblast determination protein 1 homolog): (Nematoda Life Stage, immunohistochemistry) PMID:2175254

Structure: Dp
embryonic cell
Identifier: WBbt:0006718
Parent terms: is a embryonic cell
